Organism: Homo sapiens
Source: ChEA3 tissue library, lung
Content: genes co-expressed with the factor in samples of this tissue

Co-expressed genes (300):
GDF7, LMOD2, ERLIN2, KLF15, GAN, RP11-329N22.2, AC092638.2, AICDA, RP11-638L3.4, CRB1, RP11-350E12.5, RBBP8P1, GAD2, RP5-928E24.4, STAR, IFNL3P1, ANKRD34A, UCN3, RASA4B, FOXI2, NTNG2, ARK2C, NOVA1, AC004019.10, ADAMTS18,
AFF2, OR7E148P, POM121L9P, MAFA, SLITRK2, RP1-296G17.3, TBR1, OR8B5P, C2orf68, RIPPLY3, ADCYAP1R1, UBE3D, STRN3, ADPRHL1, HS3ST3B1, PCYT1B, FAM110D, CTD-2062F14.2, IBA57, ADRB1, HS3ST4, MTND5P28, PCBD2, ATP8A2, SERPINE3,
RPS2P45, RP1-131F15.2, RP11-628J14.1, CFHR3, FOXB1, KYNUP3, GRIA4, TECTB, AC002429.5, AKR1C8, FAM197Y9, PAK5, ZNF688, ANKRD20A7P, RP5-964H19.2, MEP1AP4, RP11-959F10.5, OR4K5, IRGC, RPL6P21, SYCP3, DMRTB1, PMEL, RP11-558F24.2, AC110754.3,
AC115115.4, SLC25A5P9, KLF8P1, CBX1P5, RP11-51E20.1, DUTP4, CST8, IGKV3OR22-2, GOLGA2P6, LMX1A, ACTG1P16, EPO, ZNF705D, RPL37AP1, AC140725.8, RP11-252A24.2, RPL29P2, DCAKD, CRIPT, SLC29A4P1, MIR9-1HG, ZNF285, CELF5, ADAM20P1, SYT12,
FOXP2, RPS6P21, KB-1980E6.2, KDM3B, PPIAL4G, TMPRSS11B, DLX3, MSX1, BOD1L2, AC074141.3, NUDT3, USP27X, AC008686.1, AC006987.6, MOBP, AC004386.4, RP11-527L4.9, ZNF492, CENPUP2, RPL23AP22, POU5F1P5, LCE1B, ABC7-42418200C9.1, AFMID, TRMT9B,
AQR, FIS1, BCL10, ALG14, KRTAP4-16, CFAP251, KCTD16, TMEM41A, ANKRD20A9P, GARNL3, STS, CH507-42P11.1, PROCA1, SIX3, GJA1P1, AF165138.7, DNAJB5P1, RBMY2FP, RP11-350G24.2, ASGR1, SCLY, FUT2, DSTNP1, PROSER3, LILRA5,
LRP12, PHACTR3, SRRM3, CDKL1, TCEANC, CCDC179, LRRC63, THAP12P6, AC083899.1, MAS1, DLG2, RP11-341D18.2, CCNDBP1, CACNG3, AC002310.17, NLRP4, NRBF2P4, AC013470.8, PSD4, CHRD, RP11-722G7.1, ZNF284, OPRK1, GOLGA8S, PPP1R9A,
RNF150, SKIDA1, DPF1, SLC25A48, CCDC175, OR7E37P, IPO8P1, DNM3, REXO1L6P, RND2, ENTPD8, JAKMIP2, PAX2, CYP1D1P, CCDC170, RP4-791K14.2, DLX6, RP11-54D18.2, AC112198.1, CICP27, ZSWIM5, SGPL1, DUSP19, RP11-345K9.3, MDGA2,
PRR9, RPLP0P2, POU3F3, TEX2, MICA, SPRR2E, EPHA6, DUSP8P1, AC008694.3, RNF17, TGM6, POU4F2, RP11-69H7.2, NOS1AP, FANCD2, VN1R87P, SENP2, AC026369.1, RBMY2BP, OR4G11P, EBF1, ACTR3BP6, SLC44A1, PXYLP1, TRDN,
MYO16, GSTA10P, FAM180B, RP11-191L9.5, MAML3, NF1P7, DDHD2, ZNF414, AC007040.11, GCM1, OR52E3P, MED15P6, PROP1, RP11-333E13.4, PLA2G12A, FOXG1, AC019178.3, RP11-290L1.6, SLC22A7, RP1-142F18.2, LCNL1, REXO1L8P, U40455.1, SLC25A6P1, ZIC2,
LLNLF-136C3.1, DPPA5, DUSP8P2, RP11-1223D19.5, TNRC18P3, CCL16, GABRA1, LGI1, RLIMP2, GPR45, RP5-837O21.2, TMEM252, GARIN1B, PCDH8P1, BROX, RHD, ENKUR, MTURN, PLEKHG7, ETV3, MEIOSIN, SSX5, GPT, GNAO1, ASXL3,
PCSK6, NIFKP4, ERBB4, PURG, ABHD17AP6, ZNF66, RAB37, PEAK3, ZNF286B, SPINK13, HNF4A, CARMIL1, ARHGEF9, TUBAL3, PRAMEF33, UPP2, TLCD2, NAA11, RP11-5A19.5, HEMGN, HINT3, SALL4, KCND3, PPBPP1, SAMD14

Transcription factor: CXXC4 (CXXC finger protein 4)
